Organism: Rattus norvegicus
Source: miEAA, MNDR mature

microRNAs (2):
rno-miR-126a-3p, rno-miR-96-5p

microRNA set: Myocardial reperfusion injury
